# GTPBP3-MTO1 complex

Organism: Mus musculus
Source: Gene Ontology annotations
Aspect: cellular component
Evidence codes: IBA biological aspect of ancestor; IEA electronic annotation; ISO sequence orthology

A protein complex consisting of GTP binding protein 3 (GTPBP3) and mitochondrial tRNA translation optimization 1 (MTO1). The complex catalyzes the formation of 5-taurinomethyluridine at wobble position U34 of mitochondrial tRNAs.

Genes annotated directly (2):
- Mto1 (mitochondrial tRNA translation optimization 1): part of, IBA; ISO
- Gtpbp3 (GTP binding protein 3): part of, IEA; ISO

Identifier: GO:7770010
Synonyms: 5-taurinomethyluridine-tRNA synthase
Parent terms: is a transferase complex
